Disease: NEURODEVELOPMENTAL DISORDER WITH DYSMORPHIC FACIES AND DISTAL SKELETAL ANOMALIES
Species: Rattus norvegicus
Database: Rat Genome Database disease ontology annotations
Description: A global neurodevelopmental disorder with highly variable features. Common features include dysmorphic facial features with notable eye anomalies, joint hypermobility, and mild skeletal anomalies of the hands and feet.
Identifier: DOID:9001002
Synonyms: NEDDFSA; ZMIZ1-RELATED CONDITION
Parent terms: is a Facies; is a Neurodevelopmental Disorders; is a Congenital Limb Deformities
Evidence codes: ISO sequence orthology

Genes annotated directly (1):
- Zmiz1 (zinc finger, MIZ-type containing 1): ISO from OMIM; ISO from ClinVar PMID:25741868
